Gene list: CDG syndrome type 3
Species: Homo sapiens
Database: Enrichr library Rare Diseases AutoRIF ARCHS4 Predictions
Set type: genes associated with a disease
Resource: https://amp.pharm.mssm.edu/geneshot/

Genes (200):
RRP7A, MRPL24, UBTD1, MYDGF, ECHS1, CORO1B, SLC25A10, CCDC86, SLC35B2, YIF1A, MYBBP1A, GET3, PRDX5, SLC27A4, ACY1, MTX1, KCNJ1, JMJD8, CYC1, SLC4A2, LRRC59, TUFM, SRM, RNH1, DYNC2I2,
PSME3, TMEM214, PDIA3, GPAA1, DDX54, TSPAN4, RRP9, PHB1, GMPPB, MRPS2, NCLN, PTBP1, DDT, PVR, TRAP1, AURKAIP1, TMED2, TK1, NOC2L, SNRPB, SEC61A1, CDC37, PPIB, DUSP14, VCP,
BAIAP2L1, TMEM161A, RUVBL2, NUDC, FKBP4, GRWD1, SLC25A1, CCT3, GANAB, AKT1S1, CCT5, PSMD2, PRDX1, POR, P4HB, C11orf97, ARL6IP4, FADD, BCAP31, MRPL28, STOML2, CCDC124, AHCY, HSPBP1, MRPL12,
SIGMAR1, KDELR1, PTGES2, EPHX1, RAB1B, CALR, POLD2, RPN1, CCDC78, KEAP1, TMEM109, SLC39A1, BCKDK, HIBADH, EIF3B, PYCR1, TPD52L2, NAXE, ALDOA, C1QBP, DDOST, WDR5, MRPL37, SLC1A5, MRPL4,
SSNA1, POLDIP2, MDH2, SLC35A2, RBM42, STIP1, SPR, TUBG1, CERS2, FLII, CRTAP, SCAMP3, ICMT, PIGT, IMPDH2, SF3B4, DDX56, PRELID1, PSMD8, MRPL38, COASY, PPIA, TMED9, PDIA4, IPO4,
TOMM40, RITA1, SLC39A7, GALNT2, TEAD4, PRMT5, NME2, RHOC, PES1, ISOC2, TNFRSF12A, NAA10, C11orf24, GPS1, ARMC6, NANS, TRIP6, PDIA6, VARS1, WDR77, LONP1, SURF4, FUCA2, AQP2, SEC13,
DUS1L, LMNA, SLC33A2, FASTKD4, SCYL1, MRPS34, ELAC2, SHMT1, CCT7, UQCRC1, GSTO1, HM13, STUB1, SDF4, HDLBP, ADRM1, PPP1R14B, KDELR2, ZDHHC16, TUBB4B, POFUT1, EIF4EBP1, EIF3G, EIF5A, PHLDA2,
APRT, SIL1, BSG, POLR2E, COPG1, EIF4G1, STEAP3, ATAD3A, RER1, WDR4, SLC27A2, NAGLU, SDHA, RAB34, CLUH, IFRD2, RPN2, PACSIN3, GPX4, MYO1C, MLST8, PRDX4, EIF6, LMAN2, EIF3I
